Organism: Homo sapiens
Source: ChEA3 tissue library, lymphatic
Content: genes co-expressed with the factor in samples of this tissue

Co-expressed genes (300):
AC092568.1, MTCO1P21, VTI1BP4, RP11-447H19.2, RP11-272P10.3, YPEL5P3, VN1R69P, CUL4AP1, AKIRIN1P1, REXO1L6P, FAM166AP2, ATOH1, C2orf69P3, AL357140.1, RP11-551G24.3, LUZP4, MTND5P8, SOD2P1, RP11-321E2.7, DYNLL1P1, UNCX, SAGE2P, GRXCR1, RP11-311D14.1, AC136352.2,
CTC-575C13.4, AC004022.8, CBLL2, UBE2V1P11, RP11-321E2.9, NEUROD4, SOX1, CRIPTOP2, AL356806.3, MTND1P35, RP1-136J15.5, RP3-481A17.1, RP11-321E2.8, OR4C13, ZNF859P, SALL3, RP11-234A1.1, CCER2, C18orf63, HMGB1P46, AK4P6, ADAM24P, RP11-552O4.2, OR4D9, SGO1P1,
RPL18AP15, XPOTP1, RP11-713C19.2, KCTD9P3, OSBPL9P2, RP11-568G20.2, AC104131.1, DUX4L32, RP1-203P18.1, RP5-837M10.1, PAICSP4, USH2A, OR7C1, SHC1P1, POU4F2, AP000361.2, CEACAMP11, GAPDHP24, CICP9, RP11-249L21.4, RP11-25J3.2, KCNJ18, KCND2, RP11-560B16.5, IRX2,
RPS3AP39, EZH2P1, FAM90A17, CDK5R2, PTTG3P, CLK2P1, ZNF479, AC009948.7, RAC1P4, SHISAL2B, RP11-65E22.2, RAX, SEZ6L, RP11-656G20.1, ZNF536, CELF3, HNRNPH1P3, TFAP2B, RP11-666O2.4, POU1F1, SLC31A1P1, ELOA3BP, MTND3P22, SNRPD2P1, RP6-159A1.2,
SKA2P1, ACTL6B, SPMAP2, KRT18P20, BCRP7, RP13-638C3.6, PSAPL1, MTCO3P43, RP4-792G4.3, CTC-441N14.4, KCNMB3P1, DNAJB3P, BRAFP1, ZMAT4, THAP12P1, AC016734.2, RP11-20I20.1, POLR3DP1, RP11-697H10.1, RBFOX1, RP11-301G23.1, SLITRK1, LRTM2, SPATA46, RP11-211A18.2,
TMEM25, SINHCAFP2, ESRRG, PCDH8, YWHAEP5, ADAM11, ASIC4, FDPSP2, RP4-614C10.1, MSI1, PCNPP5, NACA2, PKIB, PRDX1P1, RP13-492C18.2, CHCHD2P6, AC005477.1, RP1-4G17.5, TCP10L3, HEPACAM2, EIF4BP2, RP11-160C18.2, PCDHB18P, ISL1, PANX3,
TPI1P1, ELAVL3, SSX9P, RPS3AP34, CEACAMP10, TTLL8, HNRNPCP6, ZIM2, USH1G, KLHL10, RP1-99E18.2, CHST9, BEST2, CD164L2, HMGB1P11, SLC47A2, INSM1, BCO1, SLC13A1, RP1-179P9.3, PBOV1, SYT8, CYP2D8P, SEMA3E, PSG6,
CNPY1, YWHAZP4, AQP10, RP11-475E11.9, KRT36, CRHR2, CYCSP48, RP11-101E3.5, SLC8A2, PHB1P5, LDHAL6FP, PCLO, AHCYP4, FCN2, RCOR2, RP11-240E2.2, TAC3, TMEM253, RPL7P11, LMOD2, SPHAR, MTATP6P26, IGFBPL1, RP11-404F10.6, RPS2P48,
AC021106.1, RP11-529F4.1, FEM1A, POU5F1P4, NANOGP1, HMGN2P3, YBX1P1, MC2R, ATRNL1, ZNF676, RP11-79L9.2, DPY19L2P1, DBF4P1, CFAP61, DPP10, NPM1P35, NRXN1, ELAVL4, NOTUM, MSH4, ATP2B3, SPDYE7P, STK32A, NHLH1, GRM8,
PTPRQ, KCNQ2, CNTNAP5, CHEK2P2, RGS8, ATF4P3, YWHAZP2, SERINC4, ALLC, CCDC187, AC104057.1, DLX4, SHC3, RP11-886H22.1, C12orf56, RRM2P3, RP11-369K16.1, HNRNPA1P15, DPPA4, RP11-488L18.1, PSG9, MYO15A, ZPR1P1, SPATA2P1, KLF2P4,
KCNH6, PDIA2, TMEM215, REPS1, TTL, RPH3A, ACRV1, SMIM18, SRRM3, AC234582.1, ACAN, RP11-360O19.5, ASB11, SSXP10, POU3F2, ADGRA1, KCNH7, PSG1, HTR1F, CCNL1, AC145141.1, TUBB8, UNC79, VWC2, PCDHB12,
NUFIP1P1, MYT1L, TMEM240, CAVIN4, AC000095.9, CPNE6, RP11-110J1.2, DACH1, RP11-522B15.6, RP11-20I23.1, SPTBN4, TUBAP2, TRIM45, HINT3, TEKT2, PCSK2, COL22A1, CLEC18C, KCNB2, ADCYAP1, MCOLN3, SEZ6, AQP4, CELSR2, RP11-389C8.1

Transcription factor: BARHL1 (BarH like homeobox 1)
